Factor: SLBP (stem-loop histone mRNA binding protein)
Species: Homo sapiens
Database: ChIP-Atlas target genes
Method: ChIP-seq peaks within 1 kb of the transcription start site, averaged over public experiments; at most 1,000 genes are listed

Genes ranked by mean peak score (23):
- H1-2 (H1.2 linker histone, cluster member)
- MTRNR2L2 (MT-RNR2 like 2 (pseudogene))
- H4C15 (H4 clustered histone 15)
- H4C14 (H4 clustered histone 14)
- MTRNR2L8 (MT-RNR2 like 8 (pseudogene))
- H4C3 (H4 clustered histone 3)
- H2BC12 (H2B clustered histone 12)
- H2AC12 (H2A clustered histone 12)
- H3C2 (H3 clustered histone 2)
- H3C15 (H3 clustered histone 15)
- H3C14 (H3 clustered histone 14)
- H2BC21 (H2B clustered histone 21)
- H2AC21 (H2A clustered histone 21)
- H2AC20 (H2A clustered histone 20)
- H2BC5 (H2B clustered histone 5)
- H1-4 (H1.4 linker histone, cluster member)
- H2AC19 (H2A clustered histone 19)
- H2AC18 (H2A clustered histone 18)
- H2BC11 (H2B clustered histone 11)
- H2AC11 (H2A clustered histone 11)
- H4C8 (H4 clustered histone 8)
- COL6A1 (collagen type VI alpha 1 chain)
- H4C2 (H4 clustered histone 2)
